Set: retinal dehydrogenase activity
Species: Homo sapiens
Database: Harmonizome dataset GO Molecular Function Annotations 2025
Description: Catalysis of the reaction: retinal + NAD+ + H2O = retinoate + NADH. Acts on both 11-trans and 13-cis forms of retinal. (Gene Ontology, GO_0001758)
Link: http://amigo.geneontology.org/amigo/term/GO:0001758
Set type: molecular function
Association: gene-molecular function associations from curated gene annotations
Measurement: association by literature curation

Genes (8):
ALDH8A1, AKR1B10, AKR1C4, ALDH1A3, ALDH1A1, AKR1B1, ALDH1A2, AKR1C3
